Phenotype: cell cycle progression in S phase: arrested
Species: Saccharomyces cerevisiae S288C
Database: Saccharomyces Genome Database phenotype annotations
Description: Progression of cells through S phase, the part of the mitotic cell cycle where DNA synthesis occurs.
Child terms with annotated genes: cell cycle progression in S phase: arrested (methyl methanesulfonate) (1)

Genes whose perturbation gives this phenotype (20):
- CDC45 (DNA replication initiation factor CDC45): conditional, homozygous diploid, reduced temperature (12°C), first-cycle, large-budded arrest with one genome equivalent of DNA PMID:2044962; conditional, classical genetics, reduced temperature (18°C) | alpha factor block release, cells initiate DNA synthesis after a delay, but are unable to reach the G2-phase DNA content even 24 PMID:40139510
- DBF4 (protein serine/threonine kinase activating protein DBF4): conditional, classical genetics, elevated temperature (37°C), cells exhibit a large-budded terminal phenotype with nuclei at bud neck PMID:1514326
- DPB11 (protein kinase activating protein DPB11): conditional, classical genetics, elevated temperature (37°C), S-phase progression severely impaired PMID:12865298
- MCM10 (Mcm10p): conditional, classical genetics, elevated temperature (37°C), cells exhibit a large-budded terminal phenotype with nuclei at bud neck PMID:1514326
- MCM2 (MCM DNA helicase complex subunit MCM2): conditional, classical genetics, elevated temperature (38.5°C), cells arrest with a DNA content close to 2C and an undivided nucleus PMID:9407029; conditional, classical genetics, elevated temperature (37°C), unable to complete S phase upon release from hydroxyurea arrest PMID:10834843; repressible, classical genetics, galactose-inducible promoter on glucose medium PMID:2044961
- MCM3 (MCM DNA helicase complex subunit MCM3): reduction of function, classical genetics, elevated temperature (37°C), arrest with fully or almost fully replicated DNA PMID:2233713; conditional, classical genetics, elevated temperature (37°C), unable to complete S phase upon release from hydroxyurea arrest PMID:10834843
- MCM4 (MCM DNA helicase complex subunit MCM4): conditional, classical genetics, elevated temperature (37°C), unable to complete S phase upon release from hydroxyurea arrest PMID:10834843
- MCM5 (MCM DNA helicase complex subunit MCM5): conditional, heterozygous diploid, elevated temperature (37°C), large-budded arrest with one genome equivalent of DNA PMID:2044962
- MCM6 (MCM DNA helicase complex subunit MCM6): conditional, classical genetics, elevated temperature (37°C), unable to complete S phase upon release from hydroxyurea arrest PMID:10834843
- MCM7 (DNA replication licensing factor MCM7): conditional, classical genetics, elevated temperature (37°C), unable to complete S phase upon release from hydroxyurea arrest PMID:10834843; conditional, homozygous diploid, elevated temperature (37°C), large-budded arrest with one genome equivalent of DNA PMID:2044962
- ORC6 (origin recognition complex subunit 6): repressible, classical genetics, accumulation of cells with a DNA content between 1C and 2C PMID:17053779
- POL1 (DNA-directed DNA polymerase alpha catalytic subunit POL1): conditional, classical genetics, nonpermissive temperature (37°C), growth and DNA synthesis suddenly arrest after 3 hr at nonpermissive temperature; progressive loss o PMID:3047550
- POL12 (DNA-directed DNA polymerase alpha subunit POL12): conditional, classical genetics, elevated temperature (37°C), dumbbell-shaped, large-budded arrest with a single nucleus at the bud neck; large increase in propor PMID:8289832
- POL2 (DNA polymerase epsilon catalytic subunit): conditional, classical genetics, elevated temperature (37°C), cells display large-budded (dumbbell shape) terminal phenotype with a single nucleus in or near the  PMID:1537345
- POL3 (DNA-directed DNA polymerase delta POL3): conditional, classical genetics, elevated temperature (37°C), cells fail to replicate approximately one-third of nuclear DNA PMID:6348512
- RFA2 (Rfa2p): conditional, classical genetics, elevated temperature (37°C), cells arrested with a near 2C DNA content; indicative of late S/G2 cells PMID:7500336
- RNR1 (ribonucleotide-diphosphate reductase subunit RNR1): null, classical genetics, terminal phenotype after germination of null mutant spores; cells arrest with large buds PMID:2199320
- RNR4 (ribonucleotide-diphosphate reductase subunit RNR4): null, classical genetics, reduced temperature (14°C) PMID:9315671
- SLD2 (Sld2p): conditional, classical genetics, elevated temperature (37°C), arrest as large budded cells with single nucleus and DNA content between 1N and 2N, indicating defec PMID:10097122
- SPT2 (Spt2p): overexpression, classical genetics PMID:19057669

Further genes annotated to more specific terms (1):
IES4
